negative regulation of cell-substrate adhesion
Homo sapiens, Harmonizome dataset GO Biological Process Annotations 2025

Any process that decreases the frequency, rate or extent of cell-substrate adhesion. Cell-substrate adhesion is the attachment of a cell to the underlying substrate via adhesion molecules. (Gene Ontology, GO_0010812)

Link: http://amigo.geneontology.org/amigo/term/GO:0010812
Set type: biological process
Association: gene-biological process associations from curated gene annotations
Measurement: association by literature curation

Genes (40):
ADAM15 ACER2 EFNA5 ITGB1BP1 GBP1 NF2 ACTN4 SPRY4 CASK AP1AR CORO1C FZD4 CDKN2A PTPRU SPOCK1 WNT1 NOTCH1 MAP4K4 TACSTD2 KANK1 TBCD AJAP1 JAG1 THBS1 MYOC
CORO2B CX3CL1 RHOA DMTN NEXMIF RCC2 HOXA7 SYNGAP1 GCNT2 FZD7 PLET1 MELTF FBLN1 PLG SEMA3E
